Disease: neurodevelopmental disorder with early-onset seizures, facial dysmorphism, and behavioral abnormalities
Species: Rattus norvegicus
Database: Alliance of Genome Resources disease annotations
Description: An autosomal dominant intellectual developmental disorder characterized by mildly to severely impaired intellectual development, febrile seizures or epilepsy, facial dysmorphism, and behavioral abnormalities that has material basis in heterozygous mutation in the KLHL20 gene on chromosome 1q25.
Identifier: DOID:0070713
Synonyms: NEDSZFB
Parent terms: is a autosomal dominant intellectual developmental disorder
Evidence codes: IEA electronic annotation

Associated genes (1):
- Klhl20 (kelch-like family member 20): implicated via orthology, IEA based on KLHL20 (Hsa)
